Organism: Mus musculus
Source: Enrichr library Allen Brain Atlas
Set type: genes expressed above or below the brain average in a brain structure
Resource: http://www.brain-map.org/

Up-regulated or higher (301):
Kif23, Slk, Arhgef16, Cd209a, Marchf3, Arpc5, Nr2f1, Myo7a, Meaf6, Ddx3y, C9ORF142, CYP4F22, Cd1d1, Foxo1, Zmynd10, Tfr2, Pcdh18, Aldh6a1, Xpo7, ISY1-RAB43, Ercc6l, Dbi, Pbxip1, Smoc1, Lman2l,
C10ORF128, Rdh5, OR7C2, Mcat, Papola, Mylk3, Top3b, Otx2, Npy2r, Efnb1, Necab2, Lypd1, Crim1, Snrnp27, Erlec1, Strc, Aqp1, Fgf2, Aurkc, Acadsb, Chl1, Ift56, Riok3, Bst1, Ccdc146,
Lpl, Sfswap, Evi2b, Cdc14b, Npat, Gjd4, Slc35a3, Hmcn1, Metap1d, Gnpat, Krt23, Lgals12, Rabgap1l, C11ORF65, Mybpc3, Ermap, Egln2, C16ORF72, Nrp2, Cd300lf, Gpr101, Arhgap19, Tox3, Cd68, Met,
Tmem215, Lhx2, Prokr2, Acaa2, Pak3, Olfml1, Ankmy2, Rrs1, Cpne2, Hes5, Tprg1, Arhgap26, Grhl1, P2ry12, Artn, Rfx3, Pip5k1b, Spata6, Pdia3, Nup205, Acot12, Leprot, Acvr2a, Doc2b, Slc30a8,
ZNF205, Thbs3, Nxph2, Fxyd1, Pcgf1, Gstz1, Dcaf7, Rcn1, Slc2a9, Zdbf2, Gucy2f, Sst, Ccl24, Oxtr, Dsg1a, Mfrp, Cpa3, Prrc2a, Msx1, Cpt1c, Rag1, Trip4, Svopl, Opn1sw, Pcdh19,
Spag8, Prrx1, Folr1, Cr2, Sulf1, Pnck, Adcy6, Mrps5, Tmem64, Txndc11, Ecel1, Bcl3, Lsamp, Gpt2, Hook1, Esyt3, Trpc7, Trabd, Gpr83, Gabrg1, Lime1, Mfge8, Lrrc25, Moxd1, Slc25a43,
Foxd1, Slc11a1, Vps54, Ucn3, Clptm1l, Scarb1, B3gnt2, Fam110c, Prlr, Negr1, Mrpl1, Gmip, Eps8l1, Creb5, Vps16, Ptpn1, Fhl1, Entpd1, Prelp, Slco3a1, Ptpro, Itih5, Slc15a1, Cdkn2c, Rxfp3,
Zxdc, Polk, Cdh4, Ccdc70, Tmem120b, Auts2, Senp7, Amigo3, Disp3, Fyco1, Slc5a3, Rreb1, Mc4r, Pex5, Spem1, F5, Snrnp25, Lmo7, B4galnt3, Pde11a, Zfp647, Ar, Or14j1, Mbtd1, KIAA2022,
Mertk, Tns2, Kdm4b, Wnt5a, Pcolce2, Gata3, Cartpt, Zfp609, C3ORF14, F13a1, Cd38, Taf5l, Nectin1, Rfx1, Nid2, Kcne2, Nr2e1, Mfsd2a, Greb1, Tmem9, Tmem236, Col25a1, Gpr17, Slc52a2, Ankrd27,
Slc18a1, Ets2, Ttll8, Rbfox1, C21ORF62, Wtip, Pdgfra, SLC22A25, Otulinl, Wfikkn2, Mybpc1, Rps6ka2, Zfp524, Prph, Hnf1b, Thra, Dyrk1a, Ino80, Prelid2, Cep70, Galr1, Esr2, Crhr2, Dkk2, Irs2,
Mdp1, Heph, Dner, Bax, Ssr3, Klk9, Slc4a10, Ccdc154, Rfc5, Fcer2a, Gps2, Noc2l, Fads2, Eif4e3, Ulbp1, FCGR1A, Dph2, Pnoc, Otof, Ttr, Slc22a14, Memo1, Zfp92, Esr1, Cnih3,
Cab39l, Stxbp4, Tmem237, Cdh16, Acy1, Smagp, Bcorl1, Crb1, Scn5a, Gabrb1, Armc9, Abhd15, Trhr, Thyn1, Ccdc42, Alpl, Slc6a6, P2rx7, Calml4, Col9a3, Plagl1, Spink8, Fads1, Pigm, Wfs1,
Xpr1

Down-regulated or lower (300):
Abcb9, Abcc2, Abcd2, Acmsd, Acss2, Adad2, Adamtsl3, Adamtsl4, Akr1d1, Alkbh3, Alpi, Angptl3, Apeh, Aqp9, Arhgef10l, Arhgef15, Arid4b, Asap1, Asb10, Asb13, Atg4a, Atg7, Atp7b, B3gat3, Bcar1,
Bcl6b, Bsnd, C12ORF65, C17ORF85, C1ORF52, C1ORF74, C2ORF43, C2ORF44, C2ORF49, C2ORF88, C9orf72, Cacng7, Cacybp, Casp2, Ccdc18, CCL3L3, Ccnl1, Cd109, Cd300lg, Cd3g, Cdan1, Cdk2ap2, Cdk5, Cdr2l, Cdyl2,
Cerk, Chfr, Chml, Chpf, Chtf18, Clcn7, Clvs1, Cntn6, Col11a2, Coro6, Cox15, Cox7b, Cpm, Cpne1, Creg1, Cryba4, Crygn, Cst8, Cxcl3, Cyb5d1, Cyth4, Dcun1d4, Dgki, Dtd1, Dtwd2,
Dydc1, Edem2, Endog, Ern1, Fam53c, Fam78b, Fam8a1, Fastkd2, Fbxo32, Fgf23, Fkbp3, Fmnl3, Fmo3, Fn3k, Foxn4, G6pdx, Gdf3, Gemin7, Ggct, Ghdc, Gimap4, Gli1, Glrx, Gpc2, Gpr139,
Gpr141, Gpr75, Grhl2, Grid2ip, Gtpbp8, Gtse1, Gsr, H1f3, Hao1, Hcn2, Hecw2, Hexim2, Hivep1, Hoxb6, Hoxc11, Hpdl, Iars2, Ibsp, Ighmbp2, Il20, Il4i1, Impdh1, Insl6, Ints12, Itga2,
Itga5, Itga7, Itgb1bp1, Jam2, Kat5, Kcnip4, Kcnj8, Kdm4d, Kdm5d, Kif13a, Klf15, Klhl1, Larp4, Letm2, Lipf, Lipm, Lman1l, LOC101929469, LOC102723899, LOC390937, Lpcat1, Lrrc8c, Lrrtm2, Lrtm2, Mab21l2,
Map3k8, Mapk11, Mapk12, Mbip, Mettl5, Mgat5, Mkrn2, Mkrn3, Mmp27, Mrgprg, Mrpl19, Mrpl47, Msl1, Mul1, N4bp3, Nags, Nanos3, Ndufs1, Nfatc2, Nhlrc2, Nodal, Myc, Nol7, Nop10, Noxa1,
Nploc4, Nr1h2, Nrbp1, Nt5c1a, Nubp2, Nxph4, Obscn, Odam, Ofd1, Orc4, Pak4, Paqr8, Pcyox1l, Pdcl2, Pdia5, Pgap3, Phf7, Phlpp1, Phospho1, Pigz, Pik3ap1, Pip5kl1, Pjvk, Pkd2l1, Plin1,
Rpa2, Polr3k, Pom121l2, Ppp1cb, Prmt7, Prr9, Psen2, Pstk, Ptger1, Ptgfr, Rab39b, Rab7b, Ralb, Rasgrp2, Riiad1, Rnf144a, Rnf166, Rpp30, Rtn4ip1, Sall4, Samd10, Scand1, Scn4b, Sema7a, Serf2,
Serpina5, Sfn, Shcbp1, Slc20a2, Slc25a15, Slc25a39, Slc36a1, Slc38a5, Slc61a1, Smarcd2, Smc6, Snap91, Snn, Snx19, Snx6, Sos2, Sowahb, Sox15, Spag11b, St6galnac1, Stox1, Stxbp1, Sufu, Suox, Susd2,
Susd3, Syt15, Syt2, TAS2R7, Tcirg1, Tektl1, Themis, Timm10, Timm23, Tmem231, Tmem239, Tmem89, TNFRSF10A, Tnfrsf13c, Tonsl, TPD52L3, Tpo, Trim10, Trip11, Trmt11, Trmu, Trp53i13, Tspan17, Tspan32, Ttf2,
Ttll10, Ttn, Ubash3a, Ube2d3, Ube2e2, Ufsp2, Urod, Usp39, Usp44, Vegfb, Wfikkn1, Wwp1, Yes1, Zcchc17, Zfp1, Zfp182, Zfp503, Zfp628, Zfp879, Zkscan2, ZNF169, ZNF251, ZNF519, ZNF707, Zyx

Set: Medial amygdalar nucleus, posterodorsal part, sublayer c
